Set: Hereditary paroxysmal cerebral ataxia
Species: Homo sapiens
Database: Enrichr library Rare Diseases AutoRIF Gene Lists
Set type: genes associated with a disease
Resource: https://amp.pharm.mssm.edu/geneshot/

Genes (16):
CAV1, LIPE, IGLON5, SLC20A2, CACNB4, KCNA5, HPCA, KCNA1, CACNA1A, PDGFRB, SLC16A2, PDGFB, XPR1, KCNA6, LGI1, SLC1A3
